Set: PMC2912833__F4
Species: Homo sapiens
Database: Harmonizome dataset PFOCR Pathway Figure Associations 2024
Description: Generation of a biological network of genes of the most significant Canonical Pathways for the Il10-/- (EF·CIF vs (Pathway Figure Optical Character Recognition, )
Study: PMC2912833
Link: https://pfocr.wikipathways.org/figures/PMC2912833__F4.html
Set type: pathway
Association: protein-pathway associations extracted from figures in published literature
Measurement: association by literature curation

Genes (17):
ATF4, B2M, CD14, FCGR2A, HLA-DMB, HLA-DRB1, HLA-G, IFNAR2, IL18, MT-CO2, NFKBIE, NR5A2, SLC27A1, SOCS3, STAT1, TAP2, TNF
